H3-3A (Homo sapiens): relations recorded in curated interaction databases (part 2 of 2)

H3-3A interacts with MAZ (BioGRID) [PMID 36089195]; MBD3 (BioGRID) [PMID 36089195]; MBD4 (BioGRID) [PMID 36089195]; MCM10 (BioGRID) [PMID 36089195]; MCM2 (IntAct/DIP/BioGRID) [PMID 25963833, 26167883, 33961781]; MCM4 (BioGRID) [PMID 33961781]; MCM5 (BioGRID) [PMID 25963833]; MCM6 (BioGRID) [PMID 33961781]; MCM7 (BioGRID) [PMID 33961781]; MDC1 (BioGRID) [PMID 36089195]; MDM2 (BIND) [PMID 15616580]; MEAF6 (BioGRID) [PMID 36089195]; MECP2 (BIND/BioGRID) [PMID 15669143, 36089195]; MED1 (BioGRID) [PMID 36089195]; MED13 (BIND) [PMID 15616580]; MEN1 (BioGRID) [PMID 36089195]; METAP2 (BIND/BioGRID) [PMID 15616580, 36089195]; MGA (BioGRID) [PMID 36089195]; MGMT (BioGRID) [PMID 36089195]; MIDEAS (BioGRID) [PMID 36089195]; MIS12 (BioGRID) [PMID 36089195]; MKI67 (BioGRID) [PMID 36089195]; MLH1 (BioGRID) [PMID 36089195]; MLLT3 (BioGRID) [PMID 25417107]; MLLT6 (BioGRID) [PMID 36089195].
H3-3A interacts with MMS22L (BioGRID) [PMID 33961781]; MORC2 (BioGRID) [PMID 36089195]; MORC3 (BioGRID) [PMID 36089195]; MORF4L1 (BioGRID) [PMID 36089195]; MORF4L2 (BioGRID) [PMID 36089195]; MPHOSPH6 (BioGRID) [PMID 36089195]; MPHOSPH8 (BioGRID) [PMID 35831314, 36089195]; MRGBP (BioGRID) [PMID 36089195]; MSH2 (BioGRID) [PMID 36089195]; MSH3 (BioGRID) [PMID 36089195]; MSH6 (IntAct/BioGRID) [PMID 26496610, 36089195]; MSL1 (BioGRID) [PMID 36089195]; MTA1 (BioGRID) [PMID 36089195]; MTA2 (IntAct/BioGRID) [PMID 18485871, 36089195]; MTA3 (BioGRID) [PMID 36089195]; MTCP1 (BIND) [PMID 15669143]; MTMR1 (BIND) [PMID 15669143]; MYBL2 (BIND/BioGRID) [PMID 15616580, 36089195]; MYC (IntAct/BioGRID) [PMID 21150319, 32140074, 35013218]; MYCN (BioGRID) [PMID 35013218]; MYH9 (BioGRID) [PMID 35831314]; MYLK2 (IntAct/BioGRID) [PMID 31980649]; MYSM1 (BioGRID) [PMID 36089195]; NAB2 (BIND) [PMID 15616580]; NACC1 (BioGRID) [PMID 36089195].
H3-3A interacts with NASP (IntAct/BioGRID) [PMID 14718166, 20504901, 25416956, 28514442, 33961781, 35831314 and 1 more]; NAT10 (BioGRID) [PMID 36089195]; NCAPD3 (IntAct) [PMID 29028794]; NCBP1 (BioGRID) [PMID 36089195]; NCBP3 (BioGRID) [PMID 36089195]; NCL (BioGRID) [PMID 17403666]; NCOR1 (HPRD) [PMID 16917504]; NCOR2 (BIND) [PMID 15616580]; NEDD4 (BioGRID) [PMID 28300060]; NEDD8-MDP1 (BioGRID) [PMID 36089195]; NEK1 (BIND) [PMID 15616580]; NELFB (BioGRID) [PMID 36089195]; NFATC2IP (BioGRID) [PMID 36089195]; NFIA (BioGRID) [PMID 36089195]; NFIC (BioGRID) [PMID 36089195]; NFRKB (BioGRID) [PMID 36089195]; NFS1 (BIND) [PMID 15616580]; NIBAN2 (BioGRID) [PMID 22863883]; NIP7 (BioGRID) [PMID 36089195]; NIPBL (BioGRID) [PMID 36089195]; NKX2-1 (BioGRID) [PMID 36089195]; NME2 (BioGRID) [PMID 36089195]; NMNAT1 (BioGRID) [PMID 36089195]; NOC2L (IntAct) [PMID 16322561]; NOL4 (BioGRID) [PMID 36089195].
H3-3A interacts with NOP14 (BioGRID) [PMID 36089195]; NOP56 (BIND) [PMID 15616580]; NOS3 (IntAct/BioGRID) [PMID 21163940]; NPAT (BioGRID) [PMID 36089195]; NR2C1 (BioGRID) [PMID 36089195]; NR2C2 (BioGRID) [PMID 30463901, 36089195]; NSD1 (BioGRID) [PMID 36089195]; NSD2 (BioGRID) [PMID 36089195]; NSD3 (BioGRID) [PMID 36089195]; NSL1 (BioGRID) [PMID 36089195]; NTHL1 (BioGRID) [PMID 36089195]; NTS (BIND) [PMID 15616580]; NUDC (BioGRID) [PMID 22863883]; NUMA1 (BioGRID) [PMID 35271311, 36089195]; NUSAP1 (BioGRID) [PMID 36089195]; NVL (BioGRID) [PMID 36089195]; OGT (BioGRID) [PMID 36089195]; ORC2 (BioGRID) [PMID 36089195]; ORC4 (BioGRID) [PMID 36089195]; ORC5 (BioGRID) [PMID 36089195]; PAPOLG (BioGRID) [PMID 36089195]; PARP1 (DIP/BioGRID/HPRD) [PMID 17158748, 17403666, 19666485, 20504901, 20525793, 28190768 and 1 more]; PARP10 (BIND/HPRD) [PMID 15674325]; PARP2 (DIP/BioGRID) [PMID 19666485, 20504901, 28190768, 33961781]; PAWR (BioGRID) [PMID 22863883].
H3-3A interacts with PAX6 (BioGRID) [PMID 36089195]; PBRM1 (BioGRID) [PMID 36089195]; PCGF1 (BioGRID) [PMID 36089195]; PCGF6 (BioGRID) [PMID 36089195]; PCYT1A (BioGRID) [PMID 36089195]; PDGFC (BIND) [PMID 15616580]; PDGFRA (IntAct/BioGRID) [PMID 26496610]; PDHA1 (IntAct/BioGRID) [PMID 29128334]; PDS5A (BioGRID) [PMID 36089195]; PDS5B (BioGRID) [PMID 36089195]; PELP1 (IntAct/BioGRID) [PMID 20448663, 27626385]; PEMT (BioGRID) [PMID 33961781]; PFDN5 (BIND) [PMID 15616580]; PHACTR3 (IntAct/BioGRID) [PMID 28330616]; PHAX (BioGRID) [PMID 35831314, 36089195]; PHF14 (BioGRID/HPRD) [PMID 17158748, 36089195]; PHF2 (BioGRID) [PMID 36089195]; PHF20L1 (BioGRID) [PMID 36089195]; PHF21A (IntAct) [PMID 20953165]; PHF3 (BioGRID) [PMID 36089195]; PHF8 (BioGRID) [PMID 36089195]; PHIP (BioGRID) [PMID 29089422, 36089195]; PIAS1 (BioGRID) [PMID 34537242, 36089195]; PIAS2 (BioGRID) [PMID 36089195]; PIAS4 (BioGRID) [PMID 36089195].
H3-3A interacts with PIM1 (BioGRID) [PMID 28620180]; PINX1 (BioGRID) [PMID 36089195]; PITX1 (BioGRID) [PMID 36089195]; PKD2 (BIND) [PMID 15616580]; PKM (IntAct) [PMID 24606918]; PLCB1 (BIND) [PMID 15616580]; PML (BioGRID) [PMID 23222847]; PMS1 (BioGRID) [PMID 36089195]; POGZ (BioGRID) [PMID 36089195]; POLA1 (BIND/BioGRID) [PMID 15669143, 36089195]; POLA2 (BioGRID) [PMID 36089195]; POLH (BioGRID) [PMID 36089195]; POLK (IntAct/BioGRID) [PMID 26496610]; POU2F1 (BioGRID) [PMID 36089195]; PPAN (BioGRID) [PMID 36089195]; PPIL2 (BioGRID) [PMID 36089195]; PPM1D (BioGRID) [PMID 23828041]; PPM1G (BioGRID) [PMID 36089195]; PPP1CA (BioGRID) [PMID 23828041]; PPP1CB (BioGRID) [PMID 23828041]; PPP1R10 (BioGRID) [PMID 36089195]; PPP6R3 (BioGRID) [PMID 35831314]; PPTC7 (BioGRID) [PMID 33961781]; PRDM15 (BioGRID) [PMID 36089195]; PRDM2 (BioGRID) [PMID 36089195].
H3-3A interacts with PRDX4 (BIND) [PMID 15669143]; PRKACB (BioGRID) [PMID 34244791]; PRKDC (BioGRID) [PMID 20504901]; PRKN (BioGRID) [PMID 32929329, 35509820]; PRMT5 (BioGRID/HPRD) [PMID 17158748, 35831314]; PRPF31 (BioGRID) [PMID 36089195]; PSIP1 (BioGRID) [PMID 36089195]; PSMA6 (BioGRID) [PMID 36089195]; PTPN1 (BIND) [PMID 15616580]; PTPN13 (BIND) [PMID 15616580]; PUF60 (BioGRID) [PMID 22863883]; PWWP2A (BioGRID) [PMID 36089195]; QSER1 (BioGRID) [PMID 36089195]; RAB14 (BioGRID) [PMID 36089195]; RAB35 (BioGRID) [PMID 34079125]; RAB39B (BioGRID) [PMID 33961781]; RAB5C (IntAct/BioGRID) [PMID 26496610]; RACGAP1 (BioGRID) [PMID 36089195]; RAD18 (BioGRID) [PMID 36089195]; RAD21 (BioGRID) [PMID 36089195]; RAD23B (BioGRID) [PMID 36089195]; RAD51AP1 (BioGRID) [PMID 36089195]; RADX (BioGRID) [PMID 36089195]; RAI1 (BioGRID) [PMID 36089195]; RALBP1 (IntAct/BioGRID) [PMID 31980649].
H3-3A interacts with RAN (HPRD) [PMID 17158748]; RAP2C (BIND) [PMID 15669143]; RASAL1 (BIND) [PMID 15616580]; RB1 (BioGRID) [PMID 36089195]; RBAK (BioGRID) [PMID 36089195]; RBBP4 (IntAct/BioGRID) [PMID 14718166, 18485871, 19410545, 27705803, 33961781, 35831314 and 1 more]; RBBP5 (IntAct/BioGRID) [PMID 19556245, 36089195]; RBBP7 (IntAct/BioGRID) [PMID 18485871, 27705803, 33961781, 35831314, 36089195]; RBL1 (BIND) [PMID 15616580]; RBM11 (BioGRID) [PMID 36089195]; RBM34 (BioGRID) [PMID 36089195]; RBM39 (BIND) [PMID 15616580]; RBPJ (BioGRID) [PMID 36089195]; RC3H1 (BioGRID) [PMID 30209976]; RCC1 (HPRD) [PMID 17158748]; RECQL (BioGRID) [PMID 36089195]; RECQL5 (BioGRID) [PMID 36089195]; RELA (IntAct) [PMID 19103749]; REV3L (IntAct) [PMID 30021884]; REXO4 (BioGRID) [PMID 36089195]; RFC1 (BIND/BioGRID) [PMID 15616580, 36089195]; RFC2 (BioGRID) [PMID 36089195]; RFC4 (BioGRID) [PMID 36089195]; RFC5 (BioGRID) [PMID 36089195]; RFX1 (BioGRID) [PMID 36089195].
H3-3A interacts with RFX5 (BioGRID) [PMID 36089195]; RFXAP (BioGRID) [PMID 36089195]; RHOB (BioGRID) [PMID 34079125]; RIF1 (BioGRID) [PMID 36089195]; RIGI (BioGRID) [PMID 32513696]; RING1 (BioGRID) [PMID 36089195]; RIOK1 (BioGRID) [PMID 21081503]; RIOX2 (BioGRID) [PMID 36089195]; RLF (BioGRID) [PMID 36089195]; RNF113A (BioGRID) [PMID 35819319]; RNF169 (BioGRID) [PMID 36089195]; RNF2 (BioGRID) [PMID 24457600, 36089195]; RNF220 (BioGRID) [PMID 36089195]; RNF38 (BioGRID) [PMID 35568845]; RNF4 (BioGRID) [PMID 32521226]; RNF41 (BioGRID) [PMID 17403666]; RNF8 (BioGRID) [PMID 28507061, 35831895]; RNPS1 (BioGRID) [PMID 36089195]; RO60 (BioGRID) [PMID 35831314]; RPA1 (BioGRID) [PMID 28107649, 36089195]; RPA2 (BioGRID) [PMID 28107649]; RPA3 (DIP) [PMID 19666485]; RPL10 (BIND) [PMID 15669143]; RPS19 (BioGRID) [PMID 35831314]; RPS23 (BioGRID) [PMID 35831314].
H3-3A interacts with RPS3A (BioGRID) [PMID 35831314]; RPS6KA3 (IntAct/BioGRID) [PMID 31980649]; RREB1 (BioGRID) [PMID 36089195]; RRP1 (BioGRID) [PMID 36089195]; RRP15 (BioGRID) [PMID 36089195]; RRP1B (BioGRID) [PMID 36089195]; RRP8 (IntAct) [PMID 18485871]; RSF1 (BioGRID) [PMID 34786730, 36089195]; RUVBL1 (BioGRID) [PMID 35831314]; SAMD1 (BioGRID) [PMID 36089195]; SAP130 (BioGRID) [PMID 17403666]; SATB1 (BioGRID) [PMID 36089195]; SBNO1 (BioGRID) [PMID 36089195]; SCAF11 (BioGRID) [PMID 36089195]; SCMH1 (BioGRID) [PMID 36089195]; SCML2 (BioGRID) [PMID 36089195]; SDE2 (BioGRID) [PMID 36089195]; SENP6 (BioGRID) [PMID 36089195]; SENP7 (BioGRID) [PMID 36089195]; SET (BioGRID) [PMID 27626385]; SETD7 (BioGRID) [PMID 17166833]; SETDB2 (BioGRID) [PMID 36089195]; SF3B1 (BioGRID) [PMID 17403666]; SF3B2 (BioGRID) [PMID 17403666]; SGO1 (BioGRID) [PMID 36089195].
H3-3A interacts with SGO2 (IntAct/BioGRID) [PMID 26186194, 28514442, 33961781]; SHLD3 (IntAct) [PMID 29656893]; SHPRH (BioGRID) [PMID 36089195]; SIN3A (BioGRID) [PMID 36089195]; SIRT1 (IntAct/BioGRID) [PMID 18485871, 36089195]; SLC10A3 (BIND) [PMID 15669143]; SLC16A11 (IntAct) [PMID 28666119]; SLC4A1AP (BioGRID) [PMID 36089195]; SLCO4A1 (BIND) [PMID 15616580]; SLX9 (BioGRID) [PMID 36089195]; SMARCA1 (BioGRID/HPRD) [PMID 16728976, 36089195]; SMARCA4 (BIND/BioGRID/HPRD) [PMID 15616580, 36089195]; SMARCA5 (BIND/BioGRID/HPRD) [PMID 15616580, 16917504, 36089195]; SMARCAD1 (BioGRID) [PMID 36089195]; SMARCB1 (BioGRID) [PMID 36089195]; SMARCC1 (BioGRID) [PMID 36089195]; SMARCC2 (BioGRID) [PMID 36089195]; SMARCD2 (BioGRID) [PMID 36089195]; SMARCE1 (BioGRID) [PMID 36089195]; SMC1A (BioGRID) [PMID 36089195]; SMC3 (BioGRID) [PMID 36089195]; SMC6 (BioGRID) [PMID 36089195]; SMCHD1 (BioGRID) [PMID 36089195]; SMURF1 (BioGRID) [PMID 34662580]; SNAPC4 (BioGRID) [PMID 36089195].
H3-3A interacts with SNRPF (BIND) [PMID 15616580]; SNX2 (BioGRID) [PMID 22863883]; SNX6 (BioGRID) [PMID 22863883]; SOAT2 (BIND) [PMID 15616580]; SOX9 (BioGRID) [PMID 36089195]; SP1 (BIND) [PMID 15616580]; SPAG4 (BIND) [PMID 15616580]; SPAG9 (BioGRID) [PMID 35831314]; SPEN (BioGRID) [PMID 36089195]; SPIN1 (BioGRID) [PMID 36089195]; SPTY2D1 (BioGRID) [PMID 33961781]; SRBD1 (BioGRID) [PMID 36089195]; SRC (BIND) [PMID 15616580]; SRCAP (BioGRID) [PMID 36089195]; SS18 (HPRD) [PMID 11591653]; SSRP1 (BioGRID) [PMID 17403666, 21969370, 33961781, 36089195]; STAG1 (BioGRID) [PMID 36089195]; STAG2 (BIND/BioGRID) [PMID 15669143, 36089195]; STEEP1 (BioGRID) [PMID 36089195]; SUB1 (BioGRID) [PMID 36089195]; SUPT16H (BIND/BioGRID/HPRD) [PMID 15616580, 17403666, 33961781, 36089195]; SUPT6H (BioGRID) [PMID 33961781]; SURF4 (BioGRID) [PMID 36089195]; SUV39H1 (IntAct/BioGRID) [PMID 17172641, 18485871, 36089195]; SUV39H2 (BioGRID) [PMID 36089195].
H3-3A interacts with SUZ12 (IntAct/BioGRID) [PMID 24183680, 36089195]; SYNPO (BioGRID) [PMID 36089195]; SYTL5 (BIND) [PMID 15669143]; TADA2B (BioGRID) [PMID 36089195]; TAF1 (BioGRID) [PMID 36089195]; TAF2 (BioGRID) [PMID 36089195]; TAF3 (IntAct/BioGRID) [PMID 20953165, 36089195]; TAF4 (BioGRID) [PMID 36089195]; TAF5 (IntAct) [PMID 20953165]; TAF6 (IntAct) [PMID 20953165]; TBC1D1 (BIND) [PMID 15616580]; TBL1X (BIND) [PMID 15669143]; TBX3 (BIND) [PMID 15616580]; TCF20 (BioGRID) [PMID 36089195]; TCF7L2 (BioGRID) [PMID 36089195]; TEAD1 (BioGRID) [PMID 36089195]; TFAM (IntAct) [PMID 22453275]; TFAP2A (BioGRID) [PMID 23828041, 36089195]; TFDP1 (BioGRID) [PMID 36089195]; TGM3 (BIND) [PMID 15616580]; TH (BioGRID) [PMID 22539306]; THOC2 (BIND) [PMID 15669143]; THRAP3 (BioGRID) [PMID 17403666, 35831314]; THRB (HPRD) [PMID 16917504]; THYN1 (BioGRID) [PMID 36089195].
H3-3A interacts with TIAM1 (IntAct) [PMID 35914814]; TIMELESS (BioGRID) [PMID 33961781, 36089195]; TIMP1 (BIND) [PMID 15669143]; TKTL1 (BIND) [PMID 15669143]; TLE2 (HPRD) [PMID 9334241]; TMA16 (BioGRID) [PMID 36089195]; TMEM187 (BIND) [PMID 15669143]; TMPO (BioGRID) [PMID 36089195]; TNPO1 (BioGRID) [PMID 35831314]; TOMM20 (BioGRID) [PMID 33961781]; TOMM70 (IntAct) [PMID 36217030]; TONSL (BioGRID) [PMID 33961781]; TOP1 (BioGRID/HPRD) [PMID 17158748, 20504901, 36089195]; TOP2A (BioGRID) [PMID 20504901, 36089195]; TOP2B (BioGRID) [PMID 36089195]; TOP3B (IntAct/BioGRID) [PMID 24981860]; TOPBP1 (BioGRID) [PMID 36089195]; TPX2 (BioGRID) [PMID 36089195]; TRIM24 (BioGRID) [PMID 36089195]; TRIM28 (BioGRID) [PMID 17403666]; TRIM31 (BioGRID) [PMID 34650049]; TRIM67 (BioGRID) [PMID 36215168]; TRIP12 (BioGRID) [PMID 36089195]; TRIR (BioGRID) [PMID 36089195]; TRMT6 (BIND/BioGRID) [PMID 15616580, 36089195].
H3-3A interacts with TRMT61A (BioGRID) [PMID 36089195]; TRRAP (BioGRID) [PMID 36089195]; TRUB1 (BioGRID) [PMID 36089195]; TSHZ3 (BioGRID) [PMID 36089195]; TSPYL5 (IntAct/BioGRID) [PMID 24981860]; TSR1 (BioGRID) [PMID 35831314, 36089195]; TUBA1B (BioGRID) [PMID 36089195]; TUBB4B (BioGRID) [PMID 35831314]; U2AF2 (BioGRID) [PMID 35831314]; UBN1 (BioGRID) [PMID 21047901, 22195966, 26159857, 27217568, 33961781, 36089195]; UBN2 (BioGRID) [PMID 33961781, 36089195]; UBR7 (BioGRID) [PMID 33961781, 34786730, 36089195]; UBTF (BioGRID) [PMID 36089195]; UFL1 (BioGRID) [PMID 32807901]; UHRF1 (BioGRID) [PMID 33170271, 36089195]; UHRF2 (BioGRID) [PMID 36089195]; UIMC1 (BioGRID) [PMID 36089195]; UNG (BioGRID) [PMID 36089195]; UNK (BioGRID) [PMID 25737280]; UQCC1 (BIND) [PMID 15616580]; USF1 (BioGRID) [PMID 36089195]; USP15 (BioGRID) [PMID 35831314]; USP3 (BioGRID) [PMID 36089195]; USP39 (BioGRID) [PMID 36089195]; USP48 (BioGRID) [PMID 36089195].
H3-3A interacts with USP7 (BioGRID) [PMID 36089195]; VARS1 (BioGRID) [PMID 35831314]; VCP (BioGRID) [PMID 35562734]; VEZF1 (BioGRID) [PMID 36089195]; VPS26A (BioGRID) [PMID 22863883]; VPS29 (BioGRID) [PMID 22863883]; VPS35 (BioGRID) [PMID 22863883]; VRK1 (BioGRID) [PMID 28927264, 36089195]; VRK3 (BioGRID) [PMID 28927264, 36089195]; WAPL (BioGRID) [PMID 36089195]; WDR19 (BIND) [PMID 15616580]; WDR5 (IntAct/BioGRID) [PMID 17041588, 19556245, 33022573, 36089195]; WDR70 (BioGRID) [PMID 36089195]; WDR76 (BioGRID) [PMID 27248496, 31353912, 36089195]; WDR77 (HPRD) [PMID 17158748]; WDR82 (BioGRID) [PMID 36089195]; WIZ (BioGRID) [PMID 33961781, 36089195]; WNK1 (BIND) [PMID 15616580]; WRN (BioGRID) [PMID 36089195]; WWP2 (BioGRID) [PMID 31048545]; XIAP (BIND) [PMID 15669143]; XPC (BioGRID) [PMID 33961781, 36089195]; XRCC1 (BioGRID) [PMID 36089195]; XRCC5 (DIP/BioGRID/HPRD) [PMID 17158748, 19666485, 20504901, 36089195]; XRCC6 (DIP/BioGRID/HPRD) [PMID 17158748, 19666485, 20504901, 36089195].
H3-3A interacts with YY1 (BioGRID) [PMID 36089195]; ZBTB10 (BioGRID) [PMID 36089195]; ZBTB11 (BioGRID) [PMID 36089195]; ZBTB21 (BioGRID) [PMID 36089195]; ZBTB40 (BioGRID) [PMID 36089195]; ZBTB9 (BioGRID) [PMID 36089195]; ZEB2 (BioGRID) [PMID 36089195]; ZFP1 (BioGRID) [PMID 36089195]; ZFP82 (BioGRID) [PMID 36089195]; ZFP91 (BioGRID) [PMID 36089195]; ZHX1 (BioGRID) [PMID 36089195]; ZHX3 (BioGRID) [PMID 36089195]; ZIC3 (BIND) [PMID 15669143]; ZKSCAN4 (BioGRID) [PMID 36089195]; ZMYM2 (BioGRID) [PMID 36089195]; ZMYM3 (BioGRID) [PMID 36089195]; ZMYM4 (BioGRID) [PMID 36089195]; ZMYND11 (BioGRID) [PMID 24590075, 36089195]; ZNF12 (BioGRID) [PMID 36089195]; ZNF131 (BioGRID) [PMID 36089195]; ZNF136 (BioGRID) [PMID 36089195]; ZNF146 (BioGRID) [PMID 36089195]; ZNF148 (BioGRID) [PMID 36089195]; ZNF174 (BioGRID) [PMID 36089195]; ZNF184 (BioGRID) [PMID 36089195].
H3-3A interacts with ZNF226 (BioGRID) [PMID 36089195]; ZNF24 (BioGRID) [PMID 36089195]; ZNF280C (BioGRID) [PMID 36089195]; ZNF280D (BioGRID) [PMID 36089195]; ZNF281 (BioGRID) [PMID 36089195]; ZNF292 (BioGRID) [PMID 36089195]; ZNF362 (BioGRID) [PMID 36089195]; ZNF384 (BioGRID) [PMID 36089195]; ZNF451 (BioGRID) [PMID 36089195]; ZNF483 (BioGRID) [PMID 36089195]; ZNF512 (BioGRID) [PMID 36089195]; ZNF512B (BioGRID) [PMID 36089195]; ZNF567 (BioGRID) [PMID 36089195]; ZNF570 (BioGRID) [PMID 36089195]; ZNF592 (BioGRID) [PMID 36089195]; ZNF644 (BioGRID) [PMID 33961781, 36089195]; ZNF649 (BioGRID) [PMID 36089195]; ZNF711 (BioGRID) [PMID 36089195]; ZNF770 (BioGRID) [PMID 36089195]; ZNF776 (BioGRID) [PMID 36089195]; ZNF780A (BioGRID) [PMID 36089195]; ZNF8 (BioGRID) [PMID 36089195]; ZNF845 (BioGRID) [PMID 36089195]; ZSCAN18 (BioGRID) [PMID 36089195]; ZSCAN21 (BioGRID) [PMID 36089195].
H3-3A interacts with ZSCAN26 (BioGRID) [PMID 36089195].
H3-3A is in a complex with ASF1A (CORUM) [PMID 14718166]; ASF1B (CORUM) [PMID 14718166]; H4C1 (CORUM) [PMID 14718166]; H4C11 (CORUM) [PMID 14718166]; H4C12 (CORUM) [PMID 14718166]; H4C13 (CORUM) [PMID 14718166]; H4C14 (CORUM) [PMID 14718166]; H4C15 (CORUM) [PMID 14718166]; H4C16 (CORUM) [PMID 14718166]; H4C2 (CORUM) [PMID 14718166]; H4C3 (CORUM) [PMID 14718166]; H4C4 (CORUM) [PMID 14718166]; H4C5 (CORUM) [PMID 14718166]; H4C6 (CORUM) [PMID 14718166]; H4C8 (CORUM) [PMID 14718166]; H4C9 (CORUM) [PMID 14718166]; HAT1 (CORUM) [PMID 14718166]; HIRA (CORUM) [PMID 14718166]; IPO4 (CORUM) [PMID 14718166]; NASP (CORUM) [PMID 14718166]; RBBP4 (CORUM) [PMID 14718166].